Reactive thrombocytosis
Homo sapiens, DisGeNET, all sources

UMLS: C0457506
Class: Disease or Syndrome

Score below 0.1, mostly text-mined (9):
AR, JAK2, CALR, COX8A, CRP, IGF1, ITPA, THPO, CD177
